# Mesenchymal progenitor cell, Skin

Organism: Mus musculus
Source: CellMarker 2.0
Tissue: Skin
Condition: normal

Marker genes (4):
- Cd34 (CD34 antigen): experiment (PMID 31023895)
- Pdgfra (platelet derived growth factor receptor, alpha polypeptide): experiment (PMID 31023895)
- Ly6a (lymphocyte antigen 6 family member A): experiment (PMID 31023895)
- Thy1 (thymus cell antigen 1, theta): experiment (PMID 31023895)

Cell Ontology: CL:0000134
Papers: Identification of a mesenchymal progenitor cell hierarchy in adipose tissue. Science (New York, N.Y.) 2019 (PMID 31023895)
